Organism: Xenopus tropicalis
Source: Alliance of Genome Resources disease annotations
Evidence codes: IEA electronic annotation

Associated genes (1):
- sqstm1 (sequestosome 1): implicated via orthology, IEA based on SQSTM1 (Hsa)

Disease: frontotemporal dementia and/or amyotrophic lateral sclerosis 3
An amyotrophic lateral sclerosis that has material basis in mutation in the SQSTM1 gene on chromosome 5q35.
Identifier: DOID:0110068
Synonyms: FTDALS3
Parent terms: is a genetic disease; is a Frontotemporal Dementia and/or Amyotrophic Lateral Sclerosis
